Transcription factor: IRF2 (interferon regulatory factor 2)
Species: Homo sapiens
Database: ChEA3 tissue library, retina
Content: genes co-expressed with the factor in samples of this tissue

Co-expressed genes (300):
CASP14, APOL3, SP110, ADI1, FYB1, FGD5, GMFG, CNKSR3, DNAH8, GSTA12P, LPA, MS4A18, MTND1P28, MTND4P35, EIF4BP4, MS4A14, JAML, IGHV3-16, OR2T27, HNRNPCP9, POF1B, OR4D9, MUC16, NPSR1, CLEC9A,
MTND4P8, ST8SIA6, PARP9, CEACAM8, A2ML1, AC130464.1, MR1, VSIG1, MAB21L4, RAB9AP5, RP11-638I8.1, OR56B1, LALBA, PGLYRP4, CYP2B7P, ATP5PDP1, PTGR1, MTCO1P11, ABCA6, AC008565.1, MS4A6A, RNASE13, UMOD, SPDYE4, HOATZ,
CHIAP2, LEP, SPATA31D5P, MTND5P10, SPATA31D2P, FCRL2, BMS1P17, SULT1C2P2, SSX2, LY75, CFAP107, CFTR, MTCO3P39, NXPE1, ACADSB, MTND1P20, OR4N2, FMO1, ADGRF1, AOX2P, KCNE4, MTCO1P51, TRPM6, PRY, OR9I3P,
TMCO5A, PRY2, RNASE4, MTND5P35, RP11-249L12.1, SLC22A2, MTND5P24, UBTFL1, IL1RAP, RP11-342M3.2, IFNW1, LIPM, SLC18A1, DECR1, TRAF3IP3, TRIM22, IGFN1, CSN2, OAS2, BMS1P8, RP11-402P6.3, RP11-402P6.4, FMO5, RNASEL, BCORP1,
MTND2P12, EPS15P1, MTND5P9, MTND5P13, DEFB116, RP1-274L7.4, HLA-DMB, GIMAP2, DUSP11, HRG, MTND3P22, CIITA, FGR, RP11-1003J3.1, TNIP3, RP11-52B19.10, MZB1, MTATP6P9, C8orf34, GIMAP8, CYP4F11, RP11-40H19.1, SP100, SPTA1, VNN1,
KMO, LGALS14, PRAMEF1, SLC52A1, OR52Z1, TESPA1, MUC17, RP11-169L17.3, RP11-1217F2.18, GFI1B, BPIFA1, MTND5P27, MOBP, RBMY2FP, RP11-1E11.2, WFDC12, CYP4F22, IL23R, SPATA31D4, ADCY10, GADL1, MTND5P16, CLN8, ABCA9, MGAM2,
MTND1P15, RP11-113C12.4, ATXN3, OFD1P12Y, MTCO2P5, IGHVII-51-2, CD34, MTCO3P4, PCK1, CR1, MTND4LP30, RP11-339A11.1, RXYLT1, OR10J9P, ZP4, ELOC, OR10H4, SLC27A5, MTND5P30, RP11-846F4.6, RP11-64C12.3, RPS20P1, RP11-508N22.9, RP11-72K17.2, MTND6P19,
MECOM, SFTPB, KIR3DL1, NPB, PATE2, AC007875.2, SULT2A1, MROH2B, RP11-44K6.5, RP11-597D13.7, SACK1F, FAM197Y3, AC010091.1, TMCO5B, RP11-78H18.2, GGT6, MOSPD2, RPS4XP5, RP11-17M15.4, MTCO2P21, HEMGN, THAP12P9, OR4A18P, SDR42E1, TRBV29-1,
NADSYN1, SIRPB1, WDR95P, CTD-2311M21.2, ZNF519P3, IYD, CLEC12A, IL15, FCAR, PLCXD3, RP4-569D19.5, OR2A9P, CTC-459F4.7, CYP4F8, TCHHL1, NR5A2, CCL4, CNR2, RP11-128B16.5, RP11-455G16.1, CD38, PATE4, SCN10A, ADGRF5P1, UPP2,
OR11J5P, TPCN2, HTRA4, PATE1, PRDM7, PDE1B, RP11-702C7.2, ITGAX, GIMAP5, TTTY25P, TMEM154, SSX3, CASP10, CD3G, RP11-1217F2.20, RP11-749H20.3, RP11-1037D22.1, MTATP6P17, MANSC1, MTND6P16, FGD5P1, AC069542.1, KRT76, HTN3, PRRG4,
CD96, GP2, TPRXL, CCDC149, AKNAD1, TPTE2P2, ADGRF2P, SLC19A4P, FAM181B, TARDBPP2, RPL39P28, RP11-247I13.6, PRR23D1, SLAMF6, DRC5, PLB1, MAS1, MTND2P20, MTND5P5, PCSK5, ZNF774, FGD2, RP11-167N24.3, ADGRE4P, MARK2P10,
MTND3P20, PEX12P1, ELMO2P1, TTC6, RP3-393P12.1, ALOX5AP, PLA2G2C, MTCO3P7, HMGB4, CLEC7A, HTN1, MTATP6P7, BP-2171C21.2, BET1, EFCAB12, FCRL1, OR7E99P, HPSE2, TMEM45A, GUCY2GP, UTS2B, OR5AR1, RCSD1, TSPY3, FCRL3
